Organism: Rattus norvegicus
Source: Gene Ontology annotations
Aspect: biological process
Evidence codes: ISO sequence orthology

Genes annotated directly (2):
- Gli1 (GLI family zinc finger 1): acts upstream of or within, ISO
- Gli2 (GLI family zinc finger 2): acts upstream of or within, ISO

GO term: notochord regression
The developmental process in which the structure of the notochord is destroyed in an embryo.
Identifier: GO:0060032
Parent terms: is a anatomical structure regression; part of notochord morphogenesis
